Organism: Homo sapiens
Source: miEAA, miRPathDB GO Molecular function mature

microRNAs (1):
hsa-miR-26a-5p

microRNA set: translation termination factor activity
